Disease: OTOFACIAL NEURODEVELOPMENTAL SYNDROME
Species: Homo sapiens
Database: Rat Genome Database disease ontology annotations
Description: This disease is an autosomal recessive disorder characterized by global developmental delay, behavioral abnormalities, and variable facial asymmetry with outer and inner ear malformations and hearing impairment.
Identifier: DOID:9009059
Synonyms: OFNS
Parent terms: is a auditory system disease; is a Neurodevelopmental Disorders; is a Craniofacial Abnormalities
Evidence codes: IAGP association of genotype and phenotype

Genes annotated directly (1):
- ZSCAN10 (zinc finger and SCAN domain containing 10): IAGP from ClinVar; IAGP from OMIM; IAGP from ClinVar PMID:25741868; 1 more
